IgA glomerulonephritis
Drosophila melanogaster, Alliance of Genome Resources disease annotations

A glomerulonephritis characterized by build up of IgA antibody in the glomerulus.

Identifier: DOID:2986
Synonyms: Berger's disease; Berger's IgA or IgG nephropathy; Berger disease; Bergers Disease; focal glomerulonephritis; Glomerulonephritides, IGA
Parent terms: is a glomerulonephritis; is a autoimmune disease
Evidence codes: IEA electronic annotation

Associated genes (37):
- Spn53F (Serpin 53F): implicated via orthology, IEA based on SERPINB7 (Hsa)
- fw (furrowed): implicated via orthology, IEA based on SELE (Hsa)
- sty (sprouty): implicated via orthology, IEA based on SPRY2 (Hsa)
- Ance-4 (Ance-4): implicated via orthology, IEA based on ACE (Hsa)
- Spn28Db (Serpin 28Db): implicated via orthology, IEA based on SERPINB7 (Hsa)
- Toll-9 (Toll-9): implicated via orthology, IEA based on TLR1 (Hsa)
- Bhmt (Betaine-homocysteine S-methyltransferase): implicated via orthology, IEA based on MTR (Hsa)
- Ance-5 (Ance-5): implicated via orthology, IEA based on ACE (Hsa)
- Spn43Aa (Serpin 43Aa): implicated via orthology, IEA based on SERPINB7 (Hsa)
- Spn28Da (Serpin 28Da): implicated via orthology, IEA based on SERPINB7 (Hsa)
- CG4968 (uncharacterized protein): marker via orthology, IEA based on OTUB1 (Hsa)
- Spn88Eb (Serpin 88Eb): implicated via orthology, IEA based on SERPINB7 (Hsa)
- hh (hedgehog): marker via orthology, IEA based on SHH (Hsa)
- Ance-3 (Ance-3): implicated via orthology, IEA based on ACE (Hsa)
- nec (necrotic): implicated via orthology, IEA based on SERPINB7 (Hsa)
- Spn38F (Serpin 38F): implicated via orthology, IEA based on SERPINB7 (Hsa)
- Acer (Angiotensin-converting enzyme-related): implicated via orthology, IEA based on ACE (Hsa)
- Spn31A (Serpin 31A): implicated via orthology, IEA based on SERPINB7 (Hsa)
- Ance (Angiotensin converting enzyme): implicated via orthology, IEA based on ACE (Hsa)
- Pde11 (Phosphodiesterase 11): implicated via orthology, IEA based on PDE5A (Hsa)
- mys (myospheroid): marker via orthology, IEA based on ITGB1 (Hsa)
- Mmp2 (Matrix metalloproteinase 2): marker via orthology, IEA based on Mmp14 (Rno)
- Spn42Dd (Serpin 42Dd): implicated via orthology, IEA based on SERPINB7 (Hsa)
- Ance-2 (Ance-2): implicated via orthology, IEA based on ACE (Hsa)
- Spn88Ea (Serpin 88Ea): implicated via orthology, IEA based on SERPINB7 (Hsa)
- CG10621 (uncharacterized protein): implicated via orthology, IEA based on MTR (Hsa)
- Spn47C (Serpin 47C): implicated via orthology, IEA based on SERPINB7 (Hsa)
- beta4GalNAcTA (beta1,4-N-acetylgalactosaminyltransferase A): implicated via orthology, IEA based on B4galt1 (Mmu)
- InR (Insulin-like receptor): implicated via orthology, IEA based on IGF1R (Hsa)
- Tl (Toll): implicated via orthology, IEA based on TLR1 (Hsa)
- Spn28B (Serpin 28B): implicated via orthology, IEA based on SERPINB7 (Hsa)
- Spn27A (Serpin 27A): implicated via orthology, IEA based on SERPINB7 (Hsa)
- Tehao (tehao): implicated via orthology, IEA based on TLR1 (Hsa)
- Spn42Dc (Serpin 42Dc): implicated via orthology, IEA based on SERPINB7 (Hsa)
- hts (hu li tai shao): implicated via orthology, IEA based on ADD1 (Hsa), ADD2 (Hsa)
- Spn28F (Serpin 28F): implicated via orthology, IEA based on SERPINB7 (Hsa)
- WASp (WASp): implicated via orthology, IEA based on Was (Mmu)
